ATP5J2
Homo sapiens, Harmonizome dataset Pathway Commons Protein-Protein Interactions

ATP synthase, H+ transporting, mitochondrial Fo complex, subunit F2. Mitochondrial ATP synthase catalyzes ATP synthesis, utilizing an electrochemical gradient of protons across the inner membrane during oxidative phosphorylation. It is composed of two linked multi-subunit complexes: the soluble catalytic core, F1, and the membrane-spanning component, Fo, which comprises the proton channel. The catalytic portion of mitochondrial ATP synthase consists of five different subunits (alpha, beta, gamma, delta, and epsilon) assembled with a stoichiometry of 3 alpha, 3 beta, and single representatives of the gamma, delta, and epsilon subunits. The proton channel likely has nine subunits (a, b, c, d, e, f, g, F6 and 8). This gene encodes the f subunit of the Fo complex. Alternatively spliced transcript variants encoding different isoforms have been identified for this gene. This gene has multiple pseudogenes. Naturally occurring read-through transcription also exists between this gene and the downstream pentatricopeptide repeat domain 1 (PTCD1) gene. [provided by RefSeq, Nov 2010] (NCBI Entrez Gene Database, 9551)

Link: http://www.ncbi.nlm.nih.gov/gene/9551
Set type: interacting protein
Association: protein-protein associations from low-throughput or high-throughput protein-protein interaction data
Measurement: association by data aggregation

Genes (686):
PRKAB1, OAT, CKAP4, HYOU1, SLC25A13, INPP5D, CLTA, TKT, DDX3X, TMED10, VIM, DDB1, BAX, MYO9A, ELOC, IPO7, CAD, RPL30, PHB2, CCT3, TMT1A, COXFA4, NDUFS7, ETV3, EEF2,
RPS10, FAM234A, KDELR2, KDM1A, RPN1, LAMTOR1, ERCC3, FECH, PSMA5, TUBB6, ESYT2, SACK1F, TIMMDC1, IDH3A, GIGYF1, AUP1, BZW1, LMAN2, HNRNPK, YWHAZ, VDAC1, PI4KA, PRPF8, PHLDB2, AASS,
PSMD6, DHRS7B, IGF2BP1, RFC5, PSMA7, ST13, RPS14, RNH1, AGK, MZT2B, RFC2, RPL6, MRPS25, ADNP, CCT4, ALDH18A1, TMX1, KPNA4, COPG2, TRIM28, SMARCC1, TECR, EIF3E, NUP93, FAM186B,
HNRNPM, MTHFD2, XRCC6, POLR2B, RAB5C, NDUFS2, HADHB, RHBDD2, NUCLEOLIN, ACTC1, SYNJ2BP, SACM1L, SEC61B, DNAJB11, GNB3, FBP1, IGF2BP3, PLK1, DHRS7, CTPS1, GTF3C2, P4HA1, QPCTL, TRRAP, CHCHD3,
SPTLC1, MYC, RCN1, UBAC2, FOSL1, PPP6R3, LRPPRC, DARS1, TMEM109, ATXN10, PTPN14, RPSA, PARP1, DNAJA1, RARS1, RBBP4, MRPL44, HSPH1, SDF2L1, EFTUD2, ZNF281, UQCRC1, PPP2CB, ATP5F1D, NDUFA6,
MOGS, FAM162A, IFIH1, NNT, TCF12, ECSIT, CYB5R3, PABPC1, ALDH1B1, SLC16A1, RPS27L, TIMM10, STAT3, ACOT8, MYO9B, SLC25A1, FOXK2, PHB1, PCBP1, RAB7A, LONP1, KRTCAP2, FAAH, ARMC10, SLC25A33,
CDC42EP1, RPS23, RPS28, SRPRB, SNRNP200, STAT2, C1QBP, COX17, IPO13, ATG5, MRPS22, SQOR, RFC3, LYPLAL1, CAMK2D, RPL17, AURKB, PTGES2, XPO5, TRAFD1, NDUFA5, HSPA4L, RPL18, TUBB, RCN2,
MAIP1, FBXW7, PSMB5, PPP2R5C, FANCI, TNS2, FAR1, MTA1, ALYREF, MAT2A, RPS6, CYB5B, MARS1, ELOB, TUBA4A, NABP2, HNRNPA0, KPNB1, OSBPL8, HADHA, RPL26, FOXP1, ATP5MK, DNAJB12, YWHAE,
DNAJA3, CCT6A, ALG1, PSMC6, SUCLG1, HDAC1, ERP44, ABCB7, RPL22, GTF3C4, ZNF121, CAVIN3, IQGAP3, TM9SF1, CCT5, IRAK2, COPA, RPL36, PSMC4, TUBA1B, CDK5RAP3, SMC3, SSBP1, ECPAS, SLC25A18,
ZMPSTE24, CDYL, NECTIN2, RPL23, NUP205, ALDH3A2, EIF3B, CDK1, NAP1L1, EPRS1, NDUFA10, NDUFB9, ARL1, HNRNPH1, SLC25A6, AIFM1, IDH3B, IPO9, TRAP1, UBA52, RPLP1, POLR2H, RPL27, LGALS1, RPL8,
RPL31, VDAC2, WDR6, NDUFA9, RPS3A, PSMB4, NUP153, XRCC5, CLPX, POLD1, XPOT, TAGLN2, ADIPOR1, NDUFAF3, SLC25A12, DYNC1H1, PPP2R5E, LETM1, SRP9, POLE, CCT2, CHP1, FHL2, ZNG1F, CDIPT,
RPL12, SSR1, PPP2R1B, IRS4, AFAP1, ATP1A1, FLNA, HSPA6, RPL21, MAD2L1, P3H1, ERC1, FANCD2, KBTBD3, TNPO1, XRN1, DNAJB1, NUP133, ARF4, RPP30, LAGE3, FOLH1, FKBP8, RAB10, TP53,
RPL3, SLC2A1, RPL5, RPL7, RUVBL1, TUBA1A, DNAJA4, RPL15, EIF2S1, RANBP1, UTRN, TRAF6, TNPO2, RNF130, RAB1B, CPSF6, EEF1B2, EIF3H, ATP5F1B, HNRNPD, ATP5ME, EPHX1, HAP1, SDF4, NDUFA13,
PPP2CA, NHERF1, TMPO, WDR77, ATP5F1A, PSMA2, RPN2, ETFA, STOML2, HASPIN, TTC1, MAGED1, KPNA2, GATAD2A, CAVIN1, CCT7, LARS1, DNAJB6, HDAC2, PHGDH, TARS2, ERBIN, GID8, GANAB, SUMO1,
HSPA4, TUBB4B, MICOS13, PGRMC1, RAB14, SARS1, STT3A, TIMM23, CCDC85C, CCDC137, CLPB, NDUFB4, TUBA1C, RUVBL2, PDLIM7, RPLP0, HSPA1B, EIF3I, TFAM, TUBG1, PLOD3, EP400, UFL1, IMMT, SLC25A11,
DDX17, ACTG1, STAT1, CALM1, SMARCA5, TUBB2A, PSMD4, GTF3C3, TIMM13, YBX1, KRT10, TUBGCP2, SLC37A4, POTEH, COX4I1, TF, CTNND1, RBMS2, HNRNPDL, IDH3G, POLDIP2, H2AC13, TM9SF2, NDUFS1, ATP5MG,
CCN1, HNRNPF, TUBB3, TOP2A, PRPF4, SH3BP4, PGRMC2, FBL, MAGED2, DPM1, MTDH, STIP1, SSR4, HACD3, PRKN, ACTL6A, HIGD1A, SSR3, POLR2A, ATP5F1C, TMED2, TCP1, CYC1, S100A11, GTF2I,
ADRM1, FBXW8, CRELD1, RPLP2, NEK9, SERPINH1, YWHAB, ARHGEF2, SHOC2, COPB1, ATP1B3, TXN, LAMP1, RPL19, MRPL53, SLC3A2, CSE1L, RPL24, RANBP2, DAD1, RPS27, CANX, VAPA, ARCN1, SCO2,
PSMA4, XPO1, VAMP3, FAHD1, PSMD3, ARL8A, ACTB, NDUFS3, SNRPF, ELP1, RPL35, RPL4, BCR, LZTR1, MYBBP1A, CAPNS1, HELLS, DHCR7, HSD17B12, NONO, YWHAQ, SF3B3, ASS1, PELO, MYH9,
ATXN2L, RPL13, OPA1, THOC2, U2SURP, PSMA1, SKP1, SYNGR1, PSME4, TUBB4A, DMAC2L, PSMB3, RAB21, CEPT1, ERLIN2, RBBP7, H2BC13, TNPO3, DDOST, CHTF18, UBR2, ATP5PF, SEC22B, HSPA8, SLC25A22,
CCDC124, PSMD2, SLC1A5, MBD3, PRKDC, ATP5PB, MAPKAP1, RAB11A, FN1, SLC25A21, RAF1, MME, SMC4, VCP, PSMA3, BCAP31, NEDD8, RIF1, FOXK1, SMTN, SLC25A19, GCN1, MSH3, COPG1, DDX1,
COX5A, GTF3C1, IMPDH2, TMEM33, PCBP2, PSMC3, BSG, OSGEP, AKAP8, MGME1, SLC7A5, TOP1, TRMT1L, IQGAP2, RAP2B, SFXN1, GTF3C6, HSPB1, ASPH, PPT1, TSN, PPP6C, GCDH, SCAMP3, MYO5C,
ATP12A, PPP2R1A, SRSF2, DNAJC7, EEF1A1, ATP5PD, SLC39A7, HSPBP1, IARS1, NDUFAF4, SLC25A4, DIMT1, SLC25A10, AFG3L2, PCNA, MAX, RANBP9, PSMC5, EIF4ENIF1, GLUD1, RPL23A, TUBB8, TFRC, FTSJ1, MCM7,
NOP56, TOMM22, LMNA, SEC61A1, VAT1, COX6C, SLC25A3, DDX52, LPP, PRPF6, HACL2, PPP1CA, PNKD, CHCHD6, HSPD1, RNGTT, TTC27, HAX1, RPS4X, ARL8B, PSMC1, UQCRQ, SRSF11, IGF2BP2, ZFPL1,
RFT1, USP7, MSH6, M6PR, PSMB1, MLLT11, EIF4A1, DHX15, MLF2, RBM39, RFC4, SMC2, CHD4, RAB6A, CPT2, MSH2, MMS19, BAG2, CLN6, TIMM50, MTHFD1, CBFB, FAF2, UBE2S, MRPS34,
DDX6, SV2A, PDIA5, PSMC2, NOLC1, LMAN1, HM13, AKAP8L, SERBP1, DDX20, UBC, SDHA, PCYOX1, CFL1, RUNX1, CCDC47, AP1G1, ATP5PO, ANXA2, RAD23A, UBE2C, RPS7, DNAJC11, VHL, EEF1G,
NDUFA8, IPO4, UQCRC2, TRIM21, EMD, HEATR1, SQSTM1, PTRH2, NOMO3, TUBB2B, TMEM205, NIPSNAP1, HUWE1, IRAK1, CLEC4M, ABHD12, IRAG1, HSP90AB1, HNF4A, UBE3C, CCT8, RBPJ, CLPP, STUB1, FLOT2,
ATP2A2, RPL29, HSP90AA1, GTF3C5, TOMM70, SLC25A5, NUCKS1, DNAJA2, C3, MTA2, SLIT2
